U2-type catalytic step 2 spliceosome
Gallus gallus, Gene Ontology annotations

A spliceosomal complex that contains the U2, U5 and U6 snRNPs bound to a splicing intermediate in which the first catalytic cleavage of the 5' splice site has occurred. The precise subunit composition differs significantly from that of the catalytic step 1, or activated, spliceosome, and includes many proteins in addition to those found in the U2, U5 and U6 snRNPs.

Identifier: GO:0071007
Synonyms: major catalytic step 2 spliceosome
Parent terms: is a U2-type spliceosomal complex; is a catalytic step 2 spliceosome
Aspect: cellular component
Evidence codes: IBA biological aspect of ancestor; IEA electronic annotation; ISS sequence or structural similarity

Genes annotated directly (6):
- CRNKL1 (crooked neck pre-mRNA splicing factor 1): part of, IBA; IEA
- CWC22 (CWC22 spliceosome associated protein homolog): part of, IEA; ISS
- EFTUD2 (elongation factor Tu GTP binding domain containing 2): part of, IBA; IEA; ISS
- RBM22 (RNA binding motif protein 22): part of, IBA; IEA
- SNRPE (small nuclear ribonucleoprotein polypeptide E): part of, ISS
- SNRPN (small nuclear ribonucleoprotein polypeptide N): part of, ISS; IEA

Genes annotated directly: part of, IEA (24):
- CASC3 (cancer susceptibility candidate 3)
- AQR (aquarius intron-binding spliceosomal factor)
- SLU7 (SLU7 homolog, splicing factor)
- BCAS2 (BCAS2 pre-mRNA processing factor)
- PLRG1 (pleiotropic regulator 1)
- FAM32A (family with sequence similarity 32 member A)
- SNRPA1 (small nuclear ribonucleoprotein A')
- SNRNP200 (small nuclear ribonucleoprotein U5 subunit 200)
- SNRPB2 (small nuclear ribonucleoprotein polypeptide B2)
- PPIE (peptidylprolyl isomerase E)
- CACTIN (cactin, spliceosome C complex subunit)
- CDC40 (cell division cycle 40)
- PRPF19 (pre-mRNA processing factor 19)
- SNRPD2 (small nuclear ribonucleoprotein D2 polypeptide)
- PPIL1 (peptidylprolyl isomerase like 1)
- SYF2 (SYF2 pre-mRNA splicing factor)
- PRKRIP1 (PRKR interacting protein 1 (IL11 inducible))
- DHX8 (DEAH-box helicase 8)
- SNW1 (SNW domain containing 1)
- SNRNP40 (small nuclear ribonucleoprotein U5 subunit 40)
- SNRPGP15 (small nuclear ribonucleoprotein polypeptide G pseudogene 15)
- CWC15 (CWC15 spliceosome associated protein homolog)
- BUD31 (BUD31 homolog)
- SNRPF (small nuclear ribonucleoprotein polypeptide F)
